Set: PMC8511044-41467 2021 25860 MOESM11 ESM.xlsx-pDC UP-Unnamed 1
Species: Homo sapiens
Database: Enrichr library Rummagene signatures
Study: PMC8511044
Set type: gene sets mined from supplementary tables of open-access papers
Resource: https://rummagene.com/

Labelled up (101):
- SEL1L3 (SEL1L family member 3)
- ADA (adenosine deaminase)
- COMMD6 (COMM domain containing 6)
- GZMB (granzyme B)
- MYL12B (myosin light chain 12B)
- CCDC186 (coiled-coil domain containing 186)
- SLA2 (Src like adaptor 2)
- SIT1 (signaling threshold regulating transmembrane adaptor 1)
- KIF20B (kinesin family member 20B)
- CXXC5 (CXXC finger protein 5)
- POLB (DNA polymerase beta)
- TPM2 (tropomyosin 2)
- PRKCB (protein kinase C beta)
- SSR4 (signal sequence receptor subunit 4)
- NOPCHAP1 (NOP protein chaperone 1)
- MAPKAPK2 (MAPK activated protein kinase 2)
- SLAMF7 (SLAM family member 7)
- TM9SF2 (transmembrane 9 superfamily member 2)
- BCL7A (BAF chromatin remodeling complex subunit BCL7A)
- SPCS3 (signal peptidase complex subunit 3)
- APP (amyloid beta precursor protein)
- IFI44L (interferon induced protein 44 like)
- PPIB (peptidylprolyl isomerase B)
- IDH3A (isocitrate dehydrogenase (NAD(+)) 3 catalytic subunit alpha)
- SELENOS (selenoprotein S)
- AHI1 (Abelson helper integration site 1)
- OFD1 (OFD1 centriole and centriolar satellite protein)
- LTB (lymphotoxin beta)
- PLAC8 (placenta associated 8)
- SPCS1 (signal peptidase complex subunit 1)
- PPM1K (protein phosphatase, Mg2+/Mn2+ dependent 1K)
- IRF8 (interferon regulatory factor 8)
- COBLL1 (cordon-bleu WH2 repeat protein like 1)
- ERP29 (endoplasmic reticulum protein 29)
- GZMH (granzyme H)
- UBE2J1 (ubiquitin conjugating enzyme E2 J1)
- SLC20A1 (solute carrier family 20 member 1)
- IRF7 (interferon regulatory factor 7)
- PPP1R14B (protein phosphatase 1 regulatory inhibitor subunit 14B)
- NUCB2 (nucleobindin 2)
- SNRPN (small nuclear ribonucleoprotein polypeptide N)
- TNFRSF21 (TNF receptor superfamily member 21)
- CYB561A3 (cytochrome b561 family member A3)
- SNURF (SNRPN upstream open reading frame)
- SRP14 (signal recognition particle 14)
- GNG7 (G protein subunit gamma 7)
- HINT1 (histidine triad nucleotide binding protein 1)
- MYL12A (myosin light chain 12A)
- FAABTP (fatty acid amide binding transmembrane protein)
- MZB1 (marginal zone B and B1 cell specific protein)
- ANKRD12 (ankyrin repeat domain 12)
- UGCG (UDP-glucose ceramide glucosyltransferase)
- NPC1 (NPC intracellular cholesterol transporter 1)
- SFT2D2 (SFT2 domain containing 2)
- CTSC (cathepsin C)
- ZDHHC17 (zDHHC palmitoyltransferase 17)
- TCF4 (transcription factor 4)
- TRAF4 (TNF receptor associated factor 4)
- RASD1 (ras related dexamethasone induced 1)
- SLC38A1 (solute carrier family 38 member 1)
- SUB1 (SUB1 regulator of transcription)
- CD164 (CD164 molecule)
- STRBP (spermatid perinuclear RNA binding protein)
- JCHAIN (joining chain of multimeric IgA and IgM)
- ERN1 (endoplasmic reticulum to nucleus signaling 1)
- PLEK (pleckstrin)
- PLP2 (proteolipid protein 2)
- HIGD1A (HIG1 hypoxia inducible domain family member 1A)
- PRXL2A (peroxiredoxin like 2A)
- CD2AP (CD2 associated protein)
- CDCA7L (cell division cycle associated 7 like)
- BLNK (B cell linker)
- BCL11A (BCL11 transcription factor A)
- PTPRS (protein tyrosine phosphatase receptor type S)
- TRAM1 (translocation associated membrane protein 1)
- SAP30BP (SAP30 binding protein)
- TXN (thioredoxin)
- CCDC50 (coiled-coil domain containing 50)
- DNAJA1 (DnaJ heat shock protein family (Hsp40) member A1)
- FCHSD2 (FCH and double SH3 domains 2)
- MPEG1 (macrophage expressed 1)
- TSPAN13 (tetraspanin 13)
- SOX4 (SRY-box transcription factor 4)
- SELPLG (selectin P ligand)
- DUSP5 (dual specificity phosphatase 5)
- HSP90B1 (heat shock protein 90 beta family member 1)
- PDIA4 (protein disulfide isomerase family A member 4)
- GPATCH11 (G-patch domain containing 11)
- KCTD5 (potassium channel tetramerization domain containing 5)
- ITM2C (integral membrane protein 2C)
- PARK7 (Parkinsonism associated deglycase)
- GAPT (GRB2 binding adaptor protein, transmembrane)
- SEC61B (SEC61 translocon subunit beta)
- ALOX5AP (arachidonate 5-lipoxygenase activating protein)
- DCK (deoxycytidine kinase)
- HERPUD1 (homocysteine inducible ER protein with ubiquitin like domain 1)
- STMN1 (stathmin 1)
- HSP90B2P (heat shock protein 90 beta family member 2, pseudogene)
- SMC6 (structural maintenance of chromosomes 6)
- SELL (selectin L)
- CLIC3 (CLIC family member 3)
